positive regulation of embryonic development
Xenopus laevis, Gene Ontology annotations

Any process that activates or increases the frequency, rate or extent of embryonic development.

Identifier: GO:0040019
Synonyms: up regulation of embryonic development; up-regulation of embryonic development; upregulation of embryonic development
Parent terms: is a regulation of embryonic development; is a positive regulation of developmental process; is a positive regulation of multicellular organismal process
Regulates: positively regulates embryo development
Child terms with annotated genes: positive regulation of gastrulation (1)
Aspect: biological process
Evidence codes: ISS sequence or structural similarity

Genes annotated directly (1):
- lhx1.L (LIM homeobox 1 L homeolog): acts upstream of or within, ISS
